Gene list: PMC4694986-oncotarget-06-27239-s002.xlsx-fold Change down-Unnamed 1
Species: Homo sapiens
Database: Enrichr library Rummagene signatures
Study: PMC4694986
Set type: gene sets mined from supplementary tables of open-access papers
Resource: https://rummagene.com/

Labelled down (456):
ABCA8, ABHD2, ABI3BP, ABLIM3, ACAA1, ACSF2, ACSL4, ADA, ADAM18, ADAMTS7, ADAMTSL5, ADCY9, ADGRB3, ADGRG2, ADO, AFTPH, AJM1, AKNA, ALDH1L1, AMPH, ANGPT1, ANKHD1, ANKHD1-EIF4EBP3, ANKIB1, ANKRD10,
ANKRD29, ANKRD42, ANXA4, AP3B2, ARFGAP3, ARHGAP20, ARHGAP32, ARHGEF4, ARL13B, ARMH4, ARSK, AS3MT, ASAP1, ASPNAT, ATG3, ATG4C, ATP5F1E, ATP5F1EP2, B4GALNT2, BCL11B, BCL6, BCORL1, BLMH, BMP7, BTBD10,
BTBD3, BTK, CAPRIN1, CASKIN1, CASP8AP2, CC2D2B, CCDC167, CCDC174, CCDC30, CCNG1, CCR1, CCSER2, CD164, CDC50A, CDK8, CEBPA, CEP170B, CERS3, CHD6, CIZ1, CLDN14, CLEC2D, CLMN, CLRN3, CMC1,
COL27A1, CPSF6, CRYZ, CSGALNACT2, CXCL1, CXCL2, CXCL3, CYBRD1, CYTH1, DCAF12, DCAF6, DCP1A, DHCR7, DIP2B, DKK1, DMKN, DMRT1, DNAJB7, DNAJC7, DOC2A, DOC2B, DSEL, DTHD1, DTWD1, DUSP8,
DYNLRB2, DZIP1, EARS2, ECPAS, EEF1A1, EEF1A1P5, EGR3, EIF1B, EIF2AK3, EIF2S1, EIF4A2, EIF4B, EIF5, ELOVL5, EMC4, ENPP2, EPB41L5, EPHX3, ERGIC3, FAM135B, FAM13B, FAM3B, FAM43A, FAM53B, FAT4,
FCF1, FEM1C, FNDC8, FOXB1, FRMD7, FTH1P19, FTHL17, GALNT11, GCK, GDAP1L1, GEM, GGACT, GGT1, GGT2P, GGT3P, GGTLC1, GGTLC2, GGTLC3, GNA13, GNL1, GORAB, GPC6, GPR180, GUCY1B1, HCFC1,
HDDC2, HEATR5A, HIF1A, HMBOX1, HMCN2, HMGA2, HMGCS1, HNRNPA1, HNRNPA1L2, HNRNPA1L3, HNRNPH3, HS3ST3B1, HSCB, HSD17B6, HSP90AB1, HSP90AB3P, HSPA12A, HTR1A, IFITM2, IFITM3, IGBP1, IGBP1C, IGIP, IL18RAP, IL1R1,
IL1RN, IL33, IRX6, ITGB5, ITIH5, ITK, ITPRID1, JADE3, KAT6A, KATNBL1, KCNC1, KDF1, KDM6A, KIAA0408, KIF16B, KLF3, KLHL29, KLHL30, KLRG1, KRTAP1-1, KRTAP1-3, KRTAP1-4, KRTAP1-5, LATS2, LBX1,
LEO1, LGALS3, LGR4, LHX6, LIF, LIFR, LRP1B, LRRC1, LRRC31, LRRC37A, LRRC37A2, LRRC37A3, LRRC37B, LRRC41, LRRC58, LRRC8B, LRRC8E, LSS, LTN1, LZTFL1, MAFB, MAGI3, MAP3K8, MAPKAP1, MARCKSL1,
MATN2, MCTP2, MDFIC, MEMO1, MLF1, MLLT3, MLLT6, MMP20, MOSPD2, MRPL1, MRPL12, MTM1, MTO1, MYH7, NAA16, NAB1, NAPEPLD, NBAS, NDEL1, NDST3, NDUFS3, NEUROG2, NFASC, NFKBIZ, NID2,
NPHP4, NRARP, NRG2, NRP2, NSD3, NTNG2, OAT, OBI1, OPTN, OR2AG1, OR2AG2, OR2F1, OR2F2, OR2H1, OR6B2, OTUB2, PALM2AKAP2, PBRM1, PBX2, PBX3, PCDHGA8, PDE4DIP, PDZRN3, PELI3, PFDN2,
PFKL, PGA3, PGA4, PGA5, PGAM1, PGAM4, PHF3, PI4K2B, PKIG, PKP4, PLAAT5, PLAGL2, PLEKHG2, PLEKHG3, PLEKHM3, PLPP3, PLPPR4, PNPLA3, PODXL2, POU2AF2, PPAT, PPEF2, PPHLN1, PPP1R12B, PPP3CB,
PRICKLE2, PRPF38B, PRPS1, PRRT4, PSME4, PTGER2, PTP4A1, PTPRR, PXMP2, PXYLP1, QRICH1, QRSL1, QTMAN, RAB23, RANBP6, RAP1GDS1, RD3, RELB, RFX5, RGS17, RIPOR3, RNASEH1, RNF130, RNF14, RNF168,
RNF186, RPL24, RPL28, RPL31, RPL34, RPS6KL1, RRAGB, RSF1, RTCA, RTRAF, SALL3, SARS2, SBSN, SCAMP1, SCAPER, SEC23IP, SEC31A, SEPTIN7, SERPINB3, SERPINB4, SH2B3, SHROOM3, SHTN1, SKP1, SLAIN2,
SLBP, SLC17A5, SLC25A43, SLC38A2, SLC39A10, SLMAP, SMARCAD1, SMG1, SMNDC1, SNAI2, SNAPC5, SNRPB2, SNX3, SP140, SP140L, SPATA1, SPRTN, SQLE, SRF, SRGAP2, SS18L2, SSB, SSH2, ST13, ST13P4,
ST13P5, STAG2, STEAP1, STEAP1B, STK17B, STK39, SUSD5, SVIL, SWT1, SYAP1, SYMPK, SYPL2, SYVN1, TAF2, TAF5L, TAS2R19, TAS2R20, TAS2R30, TAS2R31, TAS2R33, TAS2R36, TAS2R43, TAS2R45, TAS2R46, TAS2R50,
TBC1D2B, TBX19, TET1, TEX30, TGM4, THEM4, TIGD3, TINCR, TIPRL, TLNRD1, TMBIM4, TMCC2, TMEM132E, TMEM25, TMEM273, TMEM47, TMEM64, TMEM72, TMEM87B, TMPO, TNFAIP3, TNS3, TOPAZ1, TP53BP2, TRAK1,
TRAPPC2, TRIML2, TSPAN13, TSPYL1, TSPYL6, UBE2E1, UCHL5, ULBP1, ULBP2, ULBP3, UQCC1, USP34, USP37, VAV1, VIPAS39, VMA22, VRK1, VSTM4, VWC2, WARS2, XRCC5, YTHDF2, YWHAQ, ZBTB14, ZBTB20,
ZBTB43, ZC3H12A, ZMYND8, ZNF292, ZSCAN25, ZSWIM6
